GO0010592 positive regulation of lamellipodium assembly
Mus musculus, miEAA, miRWalk GO mature

microRNAs (3):
- mmu-mir-100
- mmu-miR-124-3p
- mmu-miR-15a-5p
